ZNF883 (zinc finger protein 883)
Homo sapiens, ChEA3, ARCHS4 co-expression library

Content: the 300 genes whose expression follows the factor's most closely across public RNA-seq samples

Co-expressed genes (300):
ZSWIM5, ZNF14, CXADR, TERF1, FNBP1L, TMPOP2, UBE2V2, SRP9, SNRPN, HDAC2, MID1, WNK3, SOX11, ST6GAL2, NREP, MORF4L1, MLLT11, TUBA1A, TCF4, GSTA4, ATAT1, LRIF1, USP44, DPYSL2, MRPL42,
POLR3G, L1TD1, FXYD6, ADD2, GDAP1, ANKRD18CP, RO60, ZNF555, NLGN4X, STMN1, CCDC88A, KLHL7, ELOVL6, ENAH, DNM2, MARCKS, PSAT1, WSB1, CRIPTO, SOX4, FOXG1, LDHB, ZNF286A, SUMO2, PPP1R9A,
JPT1, MSH2, MORN4, BTF3L4, MARCHF6, KLF7, NAE1, ZC2HC1A, AASS, MAP1B, FZD3, HELLS, CRMP1, NR6A1, CBX5, PFN2, SZRD1, PPP6R1, SUGT1, FKBP3, BAG4, TLN1, RCN2, GPRASP3, SKP1,
REEP1, ANXA11, PSIP1, TMEM35A, RTN1, PCDHB2, ZNF770, SLC16A1, ZNF738, ZFP42, KHDRBS2, RUNX1T1, PTBP2, FAM171B, HACD3, PHYHIPL, TTC3, SLC35F1, MAP2, ZIC2, GULP1, AASDHPPT, CNMD, GABRB3, TMSB15A,
UCHL1, GET1, ST8SIA2, MRPL50, WDR1, IDH1, EEF1E1, NOVA1, STAT6, TUBB2B, KLHL23, YWHAQ, AK4, KIAA0408, ZNF532, MSN, VASH2, FAM110B, FBRS, GRIA4, MSMO1, ZNF221, MAGED4B, NUDT10, PAK5,
MYH9, UPF1, FAM117B, SCAMP1, RAB5C, SRSF3, RUFY2, FEZ1, NUCB1, NANOG, INPPL1, NUDT11, ACVR2A, ZNF138, IGDCC4, EHBP1L1, OGFR, NAP1L3, ZNF286B, EIF4E, MSANTD3-TMEFF1, PAFAH1B2, ANKRD46, TUBB2A, ORC3,
ELF4, BEX4, CD24, TMEM167A, TMEM259, CALM2, PGAP1, CSRP2, MTA2, HSBP1, SEMA6A, COPS8, HMGB1, SLC7A3, SDF4, SUPT6H, PPP2R2B, MVP, BEND3, MAGI1, MINK1, KIDINS220, HNRNPL, APH1A, MAPK10,
GRID2, APC, GNAI2, ATXN7L3, MAPKAPK2, CSRNP3, CCDC90B, TRIM2, MDH1, ARPC1B, AKT1, ZNF708, MOGS, MTF2, BCHE, PPFIA2, MYO9B, RAPGEF1, LRRC40, COXFA4, BEX2, TBL1XR1, PRKCSH, ABI2, SINHCAF,
PPP1R18, ZNF195, PJA1, PSMA2, PKN1, BEX3, NFIB, PAICS, GRK2, TAGLN2, NFIA, SUMO1, NDUFA5, FAM234B, NBEA, MAGED1, PHC1, TYK2, KIF21A, MOB4, CCDC112, ISY1-RAB43, PTPRD, ZNF93, UBE2N,
LAMP1, GNB2, GPM6B, LRRC49, SALL2, CHPF2, TUB, SLC6A15, CNTNAP2, MGAT4B, CYBA, ESYT2, ZNF682, NXPH1, CSK, ARHGDIA, SKIL, TLE5, VBP1, NLGN1, KLF13, CHD7, DPYSL5, ANXA6, CHMP4B,
TCEAL7, IFT81, SMIM8, BEX1, EFHD2, FLII, SBNO2, MGAT1, SNRPE, TMEM108, N4BP2, CEBPZ, SKA2, FDFT1, HNRNPUL1, GAD1, LRP10, KHNYN, GRIA1, SUN2, U2AF2, TRIM36, FGF13, TRIM25, SSB,
MAGI2, TET1, LASP1, ZFP37, ZNF91, TCEAL2, ADH5, KBTBD6, ZBTB7B, SSBP2, RUFY3, GNG3, GABRA2, PPP1R12C, NOP53, EEF1D, SALL4, RAB35, SYMPK, PIAS2, ZNF518B, PTPRG, ZNF43, TNIP1, RTN3
